Eomes
Mus musculus, miEAA, TransmiR Transcription factors precursor

microRNAs (2):
mmu-mir-101c mmu-mir-9b-1
